# U4/U6 x U5 tri-snRNP complex (GO:0046540)

Organism: Drosophila melanogaster
Source: FlyEnrichr library GO Cellular Component 2018
Set type: genes annotated to a Gene Ontology cellular component

Genes (18):
Brr2, CG10418, CG11586, CG17768, CG2021, CG6610, CG6686, CG9344, Dim1, hoip, LSm3, Prp18, Prp3, Prp6, SmB, SmD2, SmE, U4-U6-60K
